Phenotype: abnormal hindlimb morphology
Species: Rattus norvegicus
Database: Rat Genome Database, Mammalian Phenotype annotations
Description: any structural anomaly of the projecting caudal-most paired appendages of an animal trunk, used in particular for movement and grasping; usually denotes the legs or back limbs in mammalian species
Identifier: MP:0000556
Synonyms: abnormal hind limb morphology
Parent terms: is a abnormal limb morphology
Child terms with annotated genes: long toenails (1); abnormal hindlimb stylopod morphology (5); abnormal hindlimb zeugopod morphology (1); abnormal hindlimb joint morphology (1); abnormal knee morphology (1)

Genes whose perturbation gives this phenotype (1):
- Bckdk (branched chain ketoacid dehydrogenase kinase): PMID:27472223

Further genes annotated to more specific terms (6):
Arsb, Cftr, Cyp27b1, Lrp5, Nppc, Vdr
